# PMC7724827 F2

Organism: Homo sapiens
Source: Enrichr library PFOCR Pathways 2023
Set type: genes read from a pathway figure of a published paper
Resource: https://pfocr.wikipathways.org/

Genes (9):
PML, ATG4B, IRF7, BECN1, APOBEC3G, MYD88, ULK1, SNAP29, STX17

Study: PMC7724827
